Phenotype: Abnormal small intestinal villus morphology
Species: Homo sapiens
Database: Human Phenotype Ontology gene annotations
Identifier: HP:0011472
Synonyms: Abnormal shape of small intestinal villus; Abnormality of small intestinal villus morphology
Parent terms: is a Abnormal small intestinal mucosa morphology
Child terms with annotated genes: Villous atrophy (29); Microvillus inclusions (1); Microvillar PAS-positive secretory granules (1)

Genes with this phenotype in their diseases (2):
- MYO5B (myosin VB): Microvillus inclusion disease (ORPHA:2290, frequent)
- STX3 (syntaxin 3): Microvillus inclusion disease (ORPHA:2290, frequent)

Further genes annotated to more specific terms (27):
UNC45A DGAT1 MPI ALG9 DPYS WNT2B SYK SKIC3 ALG3 PMM2 FOXP3 STAT1 IL2RA PCSK1 TOM1 TBK1 NLRC4 PTCRA DEF6 LRBA EPCAM SLC9A3 ADAM17 SKIC2 SPINK5
PERCC1 CIITA
